Gene list: OSSIFICATION OF THE POSTERIOR LONGITUDINAL LIGAMENT OF THE SPINE
Species: Homo sapiens
Database: Enrichr library GWAS Catalog 2025
Set type: genes mapped to variants associated with a trait
Resource: https://www.ebi.ac.uk/gwas

Genes (9):
CCDC91, EIF3E, CDC5L, RSPO2, SUPT3H, EIF3H, HAO1, EMC2, PTHLH
